Increased placental thickness
Homo sapiens, Human Phenotype Ontology gene annotations

Abnormally elevated placental thickness.

Identifier: HP:0032548
Synonyms: Placental thickness increased
Parent terms: is a Abnormal placental size

Genes with this phenotype in their diseases (1):
- HSPG2 (heparan sulfate proteoglycan 2): Dyssegmental dysplasia, Silverman-Handmaker type (ORPHA:1865, occasional)
